Organism: Homo sapiens
Source: Harmonizome dataset CCLE Cell Line Gene Mutation Profiles
Set type: cell line
Association: gene-cell line associations by mutation of gene in cell line
Measurement: gene mutation by hybrid capture sequencing

Genes (69):
RASGRF1, CACNB2, PLCG2, BRCA2, FASN, RICTOR, COQ8A, PRKCA, VEGFC, FGFR3, HECW1, NCAM1, SLC6A8, STK31, CREB3L2, ADAM28, MAPKAPK3, WIF1, FN1, PREX2, ALPK2, NCOA3, EPHA6, TTN, MAPKBP1,
TLK1, MAML3, HNF1A, MAP3K1, AAK1, WRN, NRAS, TPR, ILK, FZD1, PAX5, OR2L13, TMEM123, CCNT1, TTBK1, CXCL12, ERCC5, HOXD13, MAP3K14, EDN1, TNFRSF10B, NR1H2, ITPR2, GUCY2C, CCR5,
KLK7, MSH3, FMN2, ETV1, IDH1, CTBP2, RECQL4, ROCK1, RAC1, CLTCL1, CCNA2, FANCC, TP63, GRIA3, AKAP12, CEP43, LMNB2, FLI1, PRKDC

Gene set: HT1080
